microRNA set: multi-pass translocon complex (GO:0160064)
Species: Mus musculus
Database: miEAA, GO Annotations indirect mature

microRNAs (16):
- mmu-miR-1187
- mmu-miR-1198-5p
- mmu-miR-1897-3p
- mmu-miR-297a-5p
- mmu-miR-297b-5p
- mmu-miR-297c-5p
- mmu-miR-3065-5p
- mmu-miR-466a-5p
- mmu-miR-466d-5p
- mmu-miR-466e-5p
- mmu-miR-466i-5p
- mmu-miR-466k
- mmu-miR-466l-5p
- mmu-miR-466p-5p
- mmu-miR-511-3p
- mmu-miR-675-3p
